Organism: Homo sapiens
Source: ChEA3 tissue library, liver
Content: genes co-expressed with the factor in samples of this tissue

Co-expressed genes (300):
PIK3C3, CREB1, PUS7L, KIF27, RP11-1023L17.1, LCOR, EPC1, ZNF718, RP11-33B1.1, LRP2BP, ZNF529, DTWD1, ZNF891, ZNF721, RP11-551L14.4, UHRF2P1, TTN, ZNF571, C2orf92, INO80D, ZNF280D, BMS1P1, EFCAB3, LCORL, ZNF519,
HLA-L, CTDSPL2, HMBOX1, RP11-252A24.2, ANKRD20A5P, INSL6, LINC01347, CTD-2026D20.3, ZNF518A, POLR1HASP, HLA-DPB2, ZNF493, USP3, SETMAR, SPECC1L-ADORA2A, RP11-226E21.4, PARGP1, HYCC2, ARK2N, SCG3, TTC21B, ZNF267, ZNF254, ZNF708, SUGT1,
ZC3H6, TAF1, AKAP13, KRT18P31, CA5B, ROCK1, ZNF154, USP49, CASP8AP2, ZNF19, TTBK2, CTD-2554C21.2, POLK, DDHD1, PRR4, LRRC7, SMG1P2, ZNF345, ZNF383, BCLAF3, DNM1P51, DMXL2, NKAPP1, SLC71A3P, CFAP92,
WDR89, ZNF736, HAPSTR1, LRRC37B, RP5-1063M23.3, PTEN, RP3-449O17.1, DCP1A, CCDC180, ZNF460, BIRC6, BMS1P2, RPL7P52, CTD-2104P17.1, SHPRH, MCM9, STX17, MTHFD1P1, RP11-381O7.3, DENND6A, RP11-815J4.6, HNRNPA1P68, HMGN2P35, RP11-458D21.5, TAOK1,
GPATCH2L, PRDM2, UBE2Q2P2, NFATC3, RC3H1, RP11-9J18.1, GTF2IP7, GAN, ZNF442, RPSAP6, AC156455.2, DNAJB14, SEPTIN7P6, PHB1P12, ERCC6L2, EDRF1, WRN, RP11-58E21.1, ZFP90, CDC14A, GUSBP1, METTL6, LASP1NB, ZC3H12B, CTD-3105H18.18,
SMG1P6, WTIP, XX-CR54.1, ALG10, RRN3P2, NBPF1, CC2D2B, BACH2, MAGI2, CSNK1G1, DNAH14, APOL4, C21orf91, SLC8A1, HELB, RP11-504P24.3, RP11-849H4.2, LRRC8B, ADAM32, AC004381.8, ANKRD20A3P, RP11-646I6.3, IGSF5, SUGT1P3, EIF4ENIF1,
ATAD2B, GUCY1A2, MCPH1, TIGD1, DPY19L4, FOXN3, ZCCHC7, TMEM161B, SMG1P5, TMEM260, GNRHR, TMF1, BMS1P4, ITGA9, ZBTB37, NBEA, RPL18P10, CEP164P1, ZNF605, ALG10B, METTL15, RP11-15H20.8, ZNF573, CCDC200, OR2C3,
CACNB2, MED28, RAB11FIP2, MRPS31P5, PZP2P, ARMH4, DNAAF4, LRRC74B, LRTM3, PPP2R2B, RP11-206L10.8, SBF2, USP6NL, CTB-20D2.1, ZNF512, BRWD1, ANKRD18DP, DISC1, ATOSA, CCDC30, ADIPOQ, AC093642.5, ATCAY, UHRF2, CD99P1,
ZNF790, CTD-2562G15.2, RBBP4P2, RP11-572F4.1, RP11-153M7.3, RP11-668G10.2, VDAC1P8, UBE2Q2P1, CTC-527H23.1, ZNF470, TPTE2P5, ZNF140, CTD-2311M21.2, WDR7, ZNF260, CHRNB2, HTRA4, ZNF780B, RP5-1099D15.1, EAF1, CNOT2, FGF10, AC092798.2, GANC, PRPF18,
PEX1, IGFL4, TIMM23B, CSPG4P12, ZNF566, TMEM67, SMAD1, RP11-478C6.2, DICER1, CERS6, PDPR, FAM91A1, RP11-353N4.5, LMOD2, ULK4P2, ZNF808, SCAMP1, REV3L, CLASP2, KIAA2012, EEF1DP3, PGGT1B, GUSBP2, ZNF101P2, RPL13AP6,
EIF2AK3, ACOT11, TRIL, RP11-113D6.10, SMAD2, SCN3A, VSTM2A, ZNF765, SIAH1, NBPF9, ZRANB1, LINC00680, MYCBP2, RP11-100G15.12, RP11-403F21.4, TRMT44, RPS6KB1, THAP9, HNRNPA1P62, RP11-467J12.4, CDC40, IQCH, CYLD, RAPGEF6, MTERF1,
PIK3R6, PHC3, OLA1P3, RP11-1277A3.2, GOLGA8M, PKD1L3, MEF2C, MDM2, CCDC150P1, PRIM2, RP5-1021I20.4, ZNF969P, AF011889.5, PDXDC2P, LDHAL6B, NPAP1, RP3-454G6.2, RP1-283E3.4, FILIP1, MLLT10, MED28P3, RP11-453N18.1, KRIT1, ANOS2P, DYNAP

Transcription factor: ZNF141 (zinc finger protein 141)
